# Cytochrome P450 family 20 (CYP20)

Organism: Homo sapiens
Source: HGNC gene groups

Members (1):
- CYP20A1 (cytochrome P450 family 20 subfamily A member 1)

Identifier: HGNC group 1010
Parent terms: subgroup of Cytochrome P450s (CYP)
